ureteral smooth muscle of trigone
Mus musculus, Alliance of Genome Resources curated wild-type expression

Identifier: EMAPA:36082
Parent terms: part of bladder trigone
Aspect: anatomical structure

Genes expressed here (1):
- Acta2 (actin alpha 2, smooth muscle, aorta): (TS28, immunohistochemistry) PMID:25968320
